PMC4808020-oncotarget-07-0593-s002.xls-U87-MG Vs NHA Down-Reg-GeneSymbol
Homo sapiens, Enrichr library Rummagene signatures

Study: PMC4808020
Set type: gene sets mined from supplementary tables of open-access papers
Resource: https://rummagene.com/

Labelled down (339):
CNN1 SLC7A11 CDH10 DDAH2 SERPINF1 USP9Y ZNF665 NEK7 PPP1R12A CXCL12 TOX CILK1 MGMT IFITM1 TRAM2 MAP3K7CL ZFPM2 HIKESHI ACTA2 DOK5 ZNF185 CPE NID2 PPM1H DDAH1
DYNC1LI1 TRIM58 RGS4 VCAN EIF1AX EN1 RBP1 INHBA ZNF160 IGFBP5 CBS TOB1 MFAP5 GBP1 CAV2 FOXF1 ARSJ H2AC8 RGS5 SACS RAB4A RCAN2 NPR3 PXDN CLSTN2
ZNF423 SEMA3A AEBP1 DNAAF2 COL18A1 NGF PLAT TAGLN PADI2 SPON2 MYL9 GALNT7 FSTL1 FBLN5 ZNHIT6 RFTN1 TNNC1 SCRG1 SLC2A10 PTK7 TAX1BP3 COL5A2 NTM DACT1 CNN3
COL4A1 MXRA8 ADAM19 KRT7 FNDC3B PTPRF GJA1 PRSS12 LPAR6 THBS1 FERMT2 NTF3 TP53 NACC2 JUP COLEC12 DAPK1 ZIC1 MYH10 IGFBP4 KRT18 NOX4 CFHR2 ZNF347 PLIN2
SOX4 NUTF2 EPHB6 FAF1 LUM MGP SCG2 LBH NNMT SULF1 SDC3 ADGRL4 VCAM1 DES LTBP2 TMEM35A GAS1 ZHX2 SCN9A C1RL GBP2 NEDD9 SERPINH1 RCN3 CHRDL1
SIX3 COL4A2 POSTN OPN3 MN1 PDLIM4 ANGPT1 COL11A1 DSC3 KCNK2 ANXA3 CAP2 LIMCH1 ATP10D RPS6KA2 STT3A RHOB FKBP11 CLDN11 P3H2 KMT5B FBLN1 AMIGO2 CLDN1 GLT8D2
F2R GDF10 ITGAV ARID5B NAP1L3 TUFT1 CCL2 LXN DOCK4 DMD NR2F2 CLEC3B AUTS2 GSTM3 H2BC5 FBN2 EDNRA EFEMP1 IFITM2 COL5A1 CELF2 ZSCAN18 NOP53 ZNF493 BAMBI
CRISPLD2 GRAMD2B NUAK1 PTGIS CXCL6 PLSCR4 FZD2 ZNF600 CNN2 MAB21L2 KRT19 HTATIP2 ME1 EAPP TGFB1I1 CRIM1 KDM5D LRRC17 HSPA1A CSRP2 ACKR3 POLR1D CDKN2A NLGN4X COL8A1
TSPYL5 CDH11 TPD52L1 SMURF2 CHFR TUBB2B LAMB1 MTCL1 PSPH SOCS2 PALLD CHST15 NFE2L3 MFAP4 YIPF3 CEMIP DNAJB4 PDCD4 COL4A5 IGFBP2 MDK DDX3Y ADGRA2 LDB2 STK38L
CCND2 RPS4X H2AC4 TPM1 PRR16 MARCKSL1 SCHIP1 GAS6 ACTG2 SUSD5 KLHL9 SCN3A EFEMP2 FNBP1L PLCB4 FILIP1L EMILIN1 DENND2A HEPH COL8A2 CEMIP2 ZFTA MLLT3 GBP3 AFAP1
COPG1 CAND2 TUSC3 TUBA1A CADM1 SLC7A5 CFHR1 CD24 BEX4 SFRP1 KISS1 SOX11 CD248 PAWR SLC16A4 COL1A2 MFGE8 SPARC PPIC CYTL1 TNFRSF11B RCBTB2 DKK3 CDH2 CCN2
GLIPR1 BST1 CCN1 TDG ID3 CXCL5 PNMA8A BGN ADAM9 FHL1 A2M MYLK PLK2 SPOCK1 TCF7L1 PDGFD SELENOP ARHGAP29 TGFB2 UAP1 LRP5 IGFBP7 DPYD EIF1AY DKK1
GPX7 THY1 RBM7 IFITM3 ITGA6 PDGFRA COL3A1 FZD7 MEST COL1A1 DPYSL3 EPB41L3 CDH6 GPC4 TPM2 HMGN3 LHX2 DSP NREP DKK2 NLGN4Y CITED2 PRSS23 SELENBP1 PBX1
NID1 CDO1 SLC30A1 TUBB2A OXTR ANPEP NRCAM TRHDE EPHA2 FAT1 LAMB2 RAB11FIP1 FOCAD TNS3
